Organism: Homo sapiens
Source: MSigDB 2026.2.Hs, Human Phenotype Ontology

Members (68):
- TWNK (twinkle mtDNA helicase)
- UNC45B (unc-45 myosin chaperone B)
- DPM3 (dolichyl-phosphate mannosyltransferase subunit 3, regulatory)
- FXR1 (FMR1 autosomal homolog 1)
- TNPO3 (transportin 3)
- RRM1 (ribonucleotide reductase catalytic subunit M1)
- CACNA1S (calcium voltage-gated channel subunit alpha1 S)
- MICU1 (mitochondrial calcium uptake 1)
- TOR1AIP1 (torsin 1A interacting protein 1)
- ALG2 (ALG2 alpha-1,3/1,6-mannosyltransferase)
- POPDC1 (popeye domain cAMP effector 1)
- SIL1 (SIL1 nucleotide exchange factor)
- STIM1 (stromal interaction molecule 1)
- MYF6 (myogenic factor 6)
- TRIM63 (tripartite motif containing 63)
- HMGCR (3-hydroxy-3-methylglutaryl-CoA reductase)
- TPM3 (tropomyosin 3)
- PACSIN3 (protein kinase C and casein kinase substrate in neurons 3)
- RYR3 (ryanodine receptor 3)
- COL6A1 (collagen type VI alpha 1 chain)
- JAG1 (jagged canonical Notch ligand 1)
- MATR3 (matrin 3)
- SPEG (striated muscle enriched protein kinase)
- CFL2 (cofilin 2)
- DTNA (dystrobrevin alpha)
- POLG (DNA polymerase gamma, catalytic subunit)
- CCDC78 (coiled-coil domain containing 78)
- SMPX (small muscle protein X-linked)
- SYNE2 (spectrin repeat containing nuclear envelope protein 2)
- TTN (titin)
- GUK1 (guanylate kinase 1)
- SYNE1 (spectrin repeat containing nuclear envelope protein 1)
- ATP2A2 (ATPase sarcoplasmic/endoplasmic reticulum Ca2+ transporting 2)
- MYH7 (myosin heavy chain 7)
- TUBA4A (tubulin alpha 4a)
- ACTA1 (actin alpha 1, skeletal muscle)
- JPH1 (junctophilin 1)
- SELENON (selenoprotein N)
- MTMR14 (myotubularin related protein 14)
- CAVIN1 (caveolae associated protein 1)
- PYROXD1 (pyridine nucleotide-disulphide oxidoreductase domain 1)
- TPM2 (tropomyosin 2)
- MB (myoglobin)
- MLIP (muscular LMNA interacting protein)
- CAPN3 (calpain 3)
- SMN1 (survival of motor neuron 1, telomeric)
- GGPS1 (geranylgeranyl diphosphate synthase 1)
- MYOT (myotilin)
- CASQ1 (calsequestrin 1)
- HNRNPA2B1 (heterogeneous nuclear ribonucleoprotein A2/B1)
- CAV3 (caveolin 3)
- TRIM32 (tripartite motif containing 32)
- HSPB8 (heat shock protein family B (small) member 8)
- TRIP4 (thyroid hormone receptor interactor 4)
- MTM1 (myotubularin 1)
- DNM2 (dynamin 2)
- ADGRG6 (adhesion G protein-coupled receptor G6)
- RYR1 (ryanodine receptor 1)
- SCN4A (sodium voltage-gated channel alpha subunit 4)
- BIN1 (bridging integrator 1)
- PLIN4 (perilipin 4)
- ORAI1 (ORAI calcium release-activated calcium modulator 1)
- ANXA11 (annexin A11)
- OBSCN (obscurin, cytoskeletal calmodulin and titin-interacting RhoGEF)
- POMT1 (protein O-mannosyltransferase 1)
- MAP3K20 (mitogen-activated protein kinase kinase kinase 20)
- COL6A2 (collagen type VI alpha 2 chain)
- HNRNPA1 (heterogeneous nuclear ribonucleoprotein A1)

Set: HP_CENTRALLY_NUCLEATED_SKELETAL_MUSCLE_FIBERS
Centrally nucleated skeletal muscle fibers. An abnormality in which the nuclei of sarcomeres take on an abnormally central localization (or in which this feature is found in an increased proportion of muscle cells). [https://orcid.org/0000-0002-0736-9199, PMID:20181480]
Exact source: HP:0003687
